# CGCAGCA

Organism: Gallus gallus
Source: miEAA, miRBase Seed family mature

microRNAs (1):
- gga-miR-12207-5p
